Phenotype: Cheilitis
Organism: Homo sapiens
Source: Human Phenotype Ontology gene annotations
Inflammation of the lip.
Identifier: HP:0100825
Synonyms: Inflammation of the lips
Parent terms: is a Abnormal lip morphology
Child terms with annotated genes: Angular cheilitis (15)

Genes with this phenotype in their diseases (47):
- AP1S3 (adaptor related protein complex 1 subunit sigma 3): Generalized pustular psoriasis (ORPHA:247353, frequent)
- BANK1 (B cell scaffold protein with ankyrin repeats 1): Systemic lupus erythematosus (ORPHA:536, occasional)
- BLK (BLK proto-oncogene, Src family tyrosine kinase): Systemic lupus erythematosus (ORPHA:536, occasional)
- BLM (BLM RecQ like helicase): Bloom syndrome (ORPHA:125, occasional)
- C4A (complement C4A (Chido/Rodgers blood group)): Systemic lupus erythematosus (ORPHA:536, occasional)
- C4B (complement C4B (Chido/Rodgers blood group)): Systemic lupus erythematosus (ORPHA:536, occasional)
- CAST (calpastatin): peeling skin-leukonuchia-acral punctate keratoses-cheilitis-knuckle pads syndrome (OMIM:616295, 2/4)
- CLEC7A (C-type lectin domain containing 7A): Chronic mucocutaneous candidiasis (ORPHA:1334, very frequent)
- CR2 (complement C3d receptor 2): Systemic lupus erythematosus (ORPHA:536, occasional)
- CTLA4 (cytotoxic T-lymphocyte associated protein 4): Systemic lupus erythematosus (ORPHA:536, occasional)
- DNASE1 (deoxyribonuclease 1): Systemic lupus erythematosus (ORPHA:536, occasional)
- ETS1 (ETS proto-oncogene 1, transcription factor): Systemic lupus erythematosus (ORPHA:536, occasional)
- FCGR2B (Fc gamma receptor IIb): Systemic lupus erythematosus (ORPHA:536, occasional)
- FCGR3B (Fc gamma receptor IIIb): Systemic lupus erythematosus (ORPHA:536, occasional)
- FERMT1 (FERM domain containing kindlin 1): Kindler epidermolysis bullosa (ORPHA:2908, very frequent)
- HLA-DRB1 (major histocompatibility complex, class II, DR beta 1): Systemic lupus erythematosus (ORPHA:536, occasional)
- IGHG1 (immunoglobulin heavy constant gamma 1 (G1m marker)): Systemic lupus erythematosus (ORPHA:536, occasional)
- IL10 (interleukin 10): Systemic lupus erythematosus (ORPHA:536, occasional)
- IL17F (interleukin 17F): Chronic mucocutaneous candidiasis (ORPHA:1334, very frequent)
- IL17RA (interleukin 17 receptor A): Chronic mucocutaneous candidiasis (ORPHA:1334, very frequent)
- IL17RC (interleukin 17 receptor C): Chronic mucocutaneous candidiasis (ORPHA:1334, very frequent)
- IL36RN (interleukin 36 receptor antagonist): Generalized pustular psoriasis (ORPHA:247353, frequent)
- IRAK1 (interleukin 1 receptor associated kinase 1): Systemic lupus erythematosus (ORPHA:536, occasional)
- IRF5 (interferon regulatory factor 5): Systemic lupus erythematosus (ORPHA:536, occasional)
- ITGAM (integrin subunit alpha M): Systemic lupus erythematosus (ORPHA:536, occasional)
- JAZF1 (JAZF zinc finger 1): Systemic lupus erythematosus (ORPHA:536, occasional)
- KIAA0319L (KIAA0319 like): Systemic lupus erythematosus (ORPHA:536, occasional)
- MALT1 (MALT1 paracaspase): combined immunodeficiency due to MALT1 deficiency (OMIM:615468, 1/1)
- MBTPS2 (membrane bound transcription factor peptidase, site 2): Ichthyosis follicularis-alopecia-photophobia syndrome (ORPHA:2273, occasional)
- MECP2 (methyl-CpG binding protein 2): Systemic lupus erythematosus (ORPHA:536, occasional)
- OCRL (OCRL inositol polyphosphate-5-phosphatase): Oculocerebrorenal syndrome of Lowe (ORPHA:534, occasional)
- PDCD1 (programmed cell death 1): Systemic lupus erythematosus (ORPHA:536, occasional)
- PERP (p53 apoptosis effector related to PMP22): Olmsted syndrome 2 (OMIM:619208, 4/4)
- PKP1 (plakophilin 1): Ectodermal dysplasia-skin fragility syndrome (ORPHA:158668, occasional)
- PTPN22 (protein tyrosine phosphatase non-receptor type 22): Systemic lupus erythematosus (ORPHA:536, occasional)
- PXK (PX domain containing serine/threonine kinase like): Systemic lupus erythematosus (ORPHA:536, occasional)
- SLC39A4 (solute carrier family 39 member 4): Acrodermatitis enteropathica (ORPHA:37, frequent)
- SLC46A1 (solute carrier family 46 member 1): Hereditary folate malabsorption (ORPHA:90045, very frequent)
- SPP1 (secreted phosphoprotein 1): Systemic lupus erythematosus (ORPHA:536, occasional)
- STAT4 (signal transducer and activator of transcription 4): Systemic lupus erythematosus (ORPHA:536, occasional)
- TLR7 (toll like receptor 7): Systemic lupus erythematosus (ORPHA:536, occasional)
- TNFAIP3 (TNF alpha induced protein 3): Systemic lupus erythematosus (ORPHA:536, occasional)
- TNFSF4 (TNF superfamily member 4): Systemic lupus erythematosus (ORPHA:536, occasional)
- TNIP1 (TNFAIP3 interacting protein 1): Systemic lupus erythematosus (ORPHA:536, occasional)
- TRAF3IP2 (TRAF3 interacting protein 2): Chronic mucocutaneous candidiasis (ORPHA:1334, very frequent); candidiasis, familial, 8 (OMIM:615527, 1/2)
- TREX1 (three prime repair exonuclease 1): Systemic lupus erythematosus (ORPHA:536, occasional)
- UBE2L3 (ubiquitin conjugating enzyme E2 L3): Systemic lupus erythematosus (ORPHA:536, occasional)

Further genes annotated to more specific terms (14):
KRT17, SREBF1, GJB2, CUBN, SPINK5, MBTPS1, KRT6B, GJB6, AMN, TMPRSS6, ICOSLG, KRT16, KRT6A, DSC3
